Compound: aldrin
Species: Homo sapiens
Database: DSigDB
Evidence: text mining of abstracts

Genes named with it (3):
- DDT (D-dopachrome tautomerase): PMID 23990271, 24374186, 23839153, 22030685, 23132363, 23680394
- KRT5 (keratin 5): PMID 20213056, 21839209, 21894567, 22996652, 22619978, 20171737
- KRT6B (keratin 6B): PMID 22982472, 21719074, 20146964, 22544600, 21839209, 21553216
